# oxidoreductase activity, acting on single donors with incorporation of molecular oxygen, incorporation of two atoms of oxygen (GO:0016702)

Organism: Caenorhabditis elegans
Source: WormEnrichr library GO Molecular Function 2018
Set type: genes annotated to a Gene Ontology molecular function

Genes (11):
- bcmo-1 (Beta,beta-carotene 9',10'-oxygenase)
- bcmo-2 (Beta,beta-carotene 9',10'-oxygenase)
- C31H2.4 (Putative protein C31H2.4)
- ethe-1 (Metallo-beta-lactamase domain-containing protein)
- F49E10.2 (Carotenoid oxygenase)
- gbh-1 (putative gamma-butyrobetaine dioxygenase)
- gbh-2 (Trimethyllysine dioxygenase, mitochondrial)
- haao-1 (3-hydroxyanthranilate 3,4-dioxygenase)
- hgo-1 (Homogentisate 1,2-dioxygenase)
- hpd-1 (4-hydroxyphenylpyruvate dioxygenase)
- tdo-2 (Tryptophan 2,3-dioxygenase)
